Organism: Homo sapiens
Source: Harmonizome dataset PFOCR Pathway Figure Associations 2023
Set type: pathway

Genes (19):
CIC, ESD, MYB, NUMB, PC, PSD, PVR, RHO, SET, SHF, SIN3A, SMO, SPEN, SUFU, TAF12, TAF2, TAF4, TBP, TTK

Gene set: PMC2697172__F8
Sub-network associated with the Wnt signaling pathway (Pathway Figure Optical Character Recognition, )
Study: PMC2697172
Link: https://pfocr.wikipathways.org/figures/PMC2697172__F8.html
